Gene set: Disseminated neuroblastoma
Species: Homo sapiens
Database: Enrichr library DisGeNET
Set type: genes associated with a disease
Resource: https://www.disgenet.org

Genes (46):
ABCB1, ARG1, ATRX, CASP8, CCND1, CD163, CD34, CD44, CHPT1, DCC, DCX, DDC, DHDDS, ELAVL4, FOXP3, HK2, IL10, IL17C, IL2, IL21, IL22, IL6, KMT2A, L1CAM, LPAR1,
MDM2, MIR362, MXI1, MYCN, NBL1, NME1, NPTX2, NPY, PCDHB@, PPT1, PROX1, PTPN11, PYCARD, ST8SIA2, STC2, TAC1, TBC1D9, TH, TINAGL1, VEGFA, VEGFD
